COL9A3
Homo sapiens, miEAA, NPInter mature

microRNAs (7):
hsa-miR-6835-3p hsa-miR-454-3p hsa-miR-7153-5p hsa-miR-423-5p hsa-miR-375-3p hsa-miR-9-5p hsa-miR-193b-3p
